Factor: STAT5B (signal transducer and activator of transcription 5B) (part 7 of 8)
Species: Homo sapiens
Database: GTRD 20.06
Method: at least one ChIP-seq meta-cluster of the factor in the promoter, -1000 to +100 bp from the transcription start site

Bound genes, continued:
PRR5, PRR5-ARHGAP8, PRR5L, PRR7, PRRC1, PRRC2A, PRRC2B, PRRC2C, PRRG2, PRRT1, PRRT2, PRRT3, PRRT3-AS1, PRRX1, PRSS12, PRSS16, PRSS22, PRSS27, PRSS30P, PRSS33, PRSS36, PRSS3P3, PRSS47P, PRSS48, PRSS51,
PRSS55, PRSS56, PRSS57, PRTFDC1, PRTG, PRTN3, PRUNE1, PRUNE2, PRXL2A, PRXL2B, PRXL2C, PSAP, PSAT1, PSCA, PSD, PSD2, PSD2-AS1, PSD3, PSD4, PSEN1, PSEN2, PSENEN, PSIP1, PSKH1, PSKH2,
PSMA1, PSMA2, PSMA2P3, PSMA3, PSMA3-AS1, PSMA4, PSMA5, PSMA6, PSMA7, PSMA8, PSMB1, PSMB10, PSMB2, PSMB3, PSMB4, PSMB5, PSMB6, PSMB7, PSMB8, PSMB8-AS1, PSMB9, PSMC1, PSMC2, PSMC3, PSMC3IP,
PSMC4, PSMC5, PSMC6, PSMD1, PSMD10, PSMD11, PSMD12, PSMD13, PSMD14, PSMD14-DT, PSMD2, PSMD3, PSMD4, PSMD5, PSMD6, PSMD6-AS1, PSMD7, PSMD7-DT, PSMD8, PSMD9, PSME1, PSME2, PSME2P2, PSME3, PSME3IP1,
PSME4, PSMF1, PSMG1, PSMG2, PSMG3, PSMG3-AS1, PSMG4, PSORS1C1, PSPC1, PSPH, PSPHP1, PSRC1, PSTK, PSTPIP1, PSTPIP2, PTAR1, PTBP1, PTBP2, PTBP3, PTCD1, PTCD2, PTCD3, PTCH1, PTCH2, PTCHD3,
PTCRA, PTDSS1, PTDSS2, PTEN, PTER, PTGDR, PTGER2, PTGER3, PTGER4, PTGES, PTGES2, PTGES2-DT, PTGES3, PTGES3L, PTGES3L-AARSD1, PTGES3P4, PTGFRN, PTGR1, PTGR2, PTGR3, PTGS1, PTGS2, PTH1R, PTH2, PTH2R,
PTHLH, PTK2, PTK2B, PTK6, PTK7, PTMA, PTMS, PTOV1, PTOV1-AS1, PTP4A1, PTP4A2, PTP4A3, PTPA, PTPDC1, PTPMT1, PTPN1, PTPN11, PTPN12, PTPN13, PTPN14, PTPN18, PTPN2, PTPN21, PTPN22, PTPN23,
PTPN23-DT, PTPN4, PTPN6, PTPN7, PTPN9, PTPRA, PTPRC, PTPRC-AS1, PTPRCAP, PTPRD, PTPRD-DT, PTPRE, PTPRF, PTPRG-AS1, PTPRJ, PTPRK, PTPRM, PTPRN, PTPRO, PTPRQ, PTPRR, PTPRS, PTPRT, PTPRT-DT, PTPRU,
PTPRZ1, PTRH1, PTRH2, PTRHD1, PTS, PTTG1, PTTG1IP, PUDP, PUF60, PUM1, PUM2, PUM3, PURA, PURB, PURG, PURPL, PUS1, PUS10, PUS3, PUS7, PUS7L, PUSL1, PVALB, PVR, PVRIG,
PVT1, PWAR1, PWP1, PWP2, PWWP2A, PWWP2B, PWWP3A, PXDC1, PXK, PXMP2, PXMP4, PXN, PXN-AS1, PXT1, PXYLP1, PYCARD, PYCR1, PYCR2, PYCR3, PYGB, PYGL, PYGM, PYGO1, PYGO2, PYHIN1,
PYM1, PYROXD1, PYROXD2, PYURF, PYY, QARS1, QDPR, QKI, QNG1, QPCT, QPCTL, QRFP, QRICH1, QRICH2, QRSL1, QSER1, QSOX1, QSOX2, QTGAL, QTMAN, QTMAN-AS1, QTRT1, QTRT2, R3HCC1, R3HCC1L,
R3HDM1, R3HDM2, R3HDM2-DT, R3HDM4, RAB10, RAB11A, RAB11B, RAB11B-AS1, RAB11FIP1, RAB11FIP2, RAB11FIP3, RAB11FIP4, RAB11FIP5, RAB12, RAB13, RAB14, RAB15, RAB17, RAB18, RAB19, RAB1A, RAB1B, RAB20, RAB21, RAB22A,
RAB23, RAB24, RAB26, RAB27A, RAB27B, RAB28, RAB29, RAB2A, RAB2B, RAB30, RAB30-DT, RAB31, RAB33A, RAB33B, RAB33B-AS1, RAB34, RAB35, RAB35-AS1, RAB37, RAB39A, RAB39B, RAB3A, RAB3D, RAB3GAP1, RAB3GAP2,
RAB3IL1, RAB3IP, RAB3IP-DT, RAB40B, RAB40C, RAB42, RAB43, RAB4A, RAB4A-AS1, RAB4B, RAB5A, RAB5B, RAB5C, RAB5IF, RAB6A, RAB6B, RAB7A, RAB8A, RAB8B, RAB9A, RABAC1, RABEP1, RABEP2, RABEPK, RABGAP1,
RABGAP1L, RABGAP1L-DT, RABGEF1, RABGEF1P2, RABGGTA, RABGGTB, RABIF, RABL2A, RABL2B, RABL3, RABL6, RAC1, RAC2, RAC3, RACGAP1, RACK1, RACK1P1, RAD1, RAD17, RAD18, RAD21, RAD21-AS1, RAD21L1, RAD23A, RAD23B,
RAD50, RAD51, RAD51-AS1, RAD51AP1, RAD51B, RAD51C, RAD51D, RAD52, RAD54B, RAD54L, RAD9A, RAD9B, RADIL, RADX, RAE1, RAET1E-AS1, RAET1G, RAET1K, RAET1L, RAF1, RAG1, RAG2, RAI1, RAI14, RALA,
RALB, RALBP1, RALGAPA1, RALGAPA2, RALGAPB, RALGDS, RALGPS1, RALGPS2, RALY, RALYL, RAMAC, RAMP1, RAMP2, RAMP2-AS1, RAMP3, RAN, RANBP1, RANBP10, RANBP17, RANBP2, RANBP3, RANBP3-DT, RANBP6, RANBP9, RANGAP1,
RANGRF, RAP1A, RAP1B, RAP1GAP, RAP1GAP2, RAP1GDS1, RAP2A, RAP2B, RAP2C, RAP2C-AS1, RAPGEF1, RAPGEF2, RAPGEF3, RAPGEF4-AS1, RAPGEF6, RAPGEFL1, RAPH1, RARA, RARG, RARRES1, RARS1, RARS2, RASA1, RASA2, RASAL1,
RASAL2, RASAL2-AS1, RASAL3, RASD1, RASD2, RASGEF1A, RASGEF1B, RASGEF1C, RASGRF2, RASGRP1, RASGRP2, RASGRP3, RASGRP4, RASIP1, RASL10A, RASL11A, RASL11B, RASSF1, RASSF1-AS1, RASSF10, RASSF2, RASSF3, RASSF3-AS1, RASSF4, RASSF5,
RASSF7, RASSF8, RASSF8-AS1, RAVER2, RB1, RB1-DT, RB1CC1, RBAK, RBAK-RBAKDN, RBBP4, RBBP5, RBBP6, RBBP7, RBBP8, RBBP8NL, RBBP9, RBCK1, RBFA, RBFOX2, RBFOX3, RBIS, RBKS, RBL1, RBL2, RBM10,
RBM11, RBM12, RBM12B, RBM12B-AS1, RBM12B-DT, RBM14, RBM14-RBM4, RBM15, RBM15-AS1, RBM15B, RBM17, RBM18, RBM19, RBM20, RBM22, RBM23, RBM25, RBM26, RBM26-AS1, RBM27, RBM27-POU4F3, RBM28, RBM3, RBM33, RBM33-DT,
RBM34, RBM38, RBM39, RBM4, RBM42, RBM43, RBM44, RBM45, RBM46, RBM47, RBM48, RBM4B, RBM5, RBM6, RBM7, RBM8A, RBMS1, RBMS3, RBMS3-AS3, RBMX, RBMX2, RBMXL1, RBP1, RBP4, RBP5,
RBPJ, RBPMS, RBPMS-AS1, RBSN, RBX1, RC3H1, RC3H1-DT, RC3H2, RCAN1, RCAN2, RCAN2-DT, RCAN3, RCBTB1, RCBTB2, RCC1, RCC1L, RCC2, RCCD1, RCE1, RCHY1, RCL1, RCN1, RCN2, RCN3, RCOR1,
RCOR3, RCSD1, RDH10, RDH10-AS1, RDH11, RDH12, RDH13, RDH14, RDH5, RDM1, RDM1P5, RDUR, RDX, REC114, REC8, RECK, RECQL, RECQL4, RECQL5, REEP1, REEP2, REEP3, REEP4, REEP5, REEP6,
REG1A, REG3G, REG4, REL, REL-DT, RELA, RELB, RELCH, RELL1, RELL2, RELN, RELT, REPIN1, REPS1, RER1, RERE, RERG, RERGL, RESF1, REST, RET, RETREG1, RETREG2, RETREG3, RETSAT,
REV1, REV3L, REX1BD, REXO1, REXO2, REXO4, REXO5, RF02164, RFC1, RFC2, RFC3, RFC4, RFC5, RFESD, RFFL, RFK, RFNG, RFPL2, RFT1, RFTN1, RFWD3, RFX1, RFX2, RFX3, RFX4,
RFX5, RFX5-AS1, RFX7, RFX8, RFXANK, RFXAP, RGCC, RGL1, RGL2, RGL4, RGMA, RGMB, RGMB-AS1, RGP1, RGS1, RGS10, RGS11, RGS12, RGS14, RGS16, RGS17, RGS19, RGS2, RGS22, RGS3,
RGS5, RGS6, RGS7, RGS7BP, RGS8, RGS9, RGS9BP, RGSL1, RHBDD1, RHBDD2, RHBDD3, RHBDF1, RHBDF2, RHBDL1, RHBDL3, RHCE, RHEB, RHEBL1, RHEX, RHNO1, RHO, RHOA, RHOB, RHOBTB2, RHOBTB2-AS1,
RHOBTB3, RHOC, RHOD, RHOF, RHOG, RHOH, RHOQ, RHOT1, RHOT2, RHOU, RHOV, RHOXF1P2, RHPN1, RHPN1-AS1, RHPN2, RIBC1, RIBC2, RIC1, RIC3-DT, RIC8A, RIC8B, RICTOR, RIDA, RIF1, RIGI,
RILP, RILPL1, RILPL2, RIMBP2, RIMKLA, RIMKLB, RIMOC1, RIMS1, RIMS2, RIMS3, RIMS4, RIN1, RIN3, RING1, RINL, RINT1, RIOK1, RIOK2, RIOK3, RIOX1, RIOX2, RIPK1, RIPK2, RIPK3, RIPK4,
RIPOR1, RIPOR2, RIPPLY2, RIT1, RIT2, RITA1, RLBP1, RLF, RLIG1, RLIM, RLN1, RMC1, RMDN1, RMDN2, RMDN3, RMI1, RMI2, RMND1, RMND5A, RMND5B, RMP24, RMP64, RMRP, RN7SK, RN7SKP106,
RN7SKP107, RN7SKP11, RN7SKP114, RN7SKP127, RN7SKP136, RN7SKP155, RN7SKP175, RN7SKP179, RN7SKP18, RN7SKP193, RN7SKP196, RN7SKP197, RN7SKP248, RN7SKP276, RN7SKP277, RN7SKP6, RN7SKP62, RN7SKP76, RN7SKP85, RN7SKP9, RN7SKP92, RN7SKP97, RN7SL1, RN7SL108P, RN7SL116P,
RN7SL122P, RN7SL135P, RN7SL152P, RN7SL160P, RN7SL164P, RN7SL172P, RN7SL174P, RN7SL181P, RN7SL188P, RN7SL193P, RN7SL2, RN7SL201P, RN7SL209P, RN7SL225P, RN7SL272P, RN7SL284P, RN7SL288P, RN7SL28P, RN7SL3, RN7SL306P, RN7SL317P, RN7SL318P, RN7SL320P, RN7SL32P, RN7SL346P,
RN7SL352P, RN7SL359P, RN7SL363P, RN7SL369P, RN7SL377P, RN7SL38P, RN7SL393P, RN7SL395P, RN7SL398P, RN7SL399P, RN7SL435P, RN7SL440P, RN7SL442P, RN7SL449P, RN7SL45P, RN7SL461P, RN7SL473P, RN7SL491P, RN7SL498P, RN7SL521P, RN7SL523P, RN7SL524P, RN7SL525P, RN7SL555P, RN7SL561P,
RN7SL569P, RN7SL577P, RN7SL598P, RN7SL600P, RN7SL608P, RN7SL62P, RN7SL646P, RN7SL649P, RN7SL688P, RN7SL692P, RN7SL698P, RN7SL704P, RN7SL70P, RN7SL728P, RN7SL736P, RN7SL73P, RN7SL748P, RN7SL749P, RN7SL774P, RN7SL775P, RN7SL778P, RN7SL784P, RN7SL809P, RN7SL820P, RN7SL832P,
RN7SL851P, RN7SL864P, RNA5S17, RNA5SP106, RNA5SP112, RNA5SP117, RNA5SP139, RNA5SP145, RNA5SP146, RNA5SP152, RNA5SP153, RNA5SP155, RNA5SP158, RNA5SP167, RNA5SP168, RNA5SP18, RNA5SP185, RNA5SP201, RNA5SP202, RNA5SP21, RNA5SP229, RNA5SP242, RNA5SP243, RNA5SP252, RNA5SP273,
RNA5SP275, RNA5SP28, RNA5SP282, RNA5SP283, RNA5SP284, RNA5SP290, RNA5SP295, RNA5SP297, RNA5SP334, RNA5SP345, RNA5SP360, RNA5SP364, RNA5SP368, RNA5SP379, RNA5SP383, RNA5SP387, RNA5SP392, RNA5SP394, RNA5SP426, RNA5SP431, RNA5SP45, RNA5SP450, RNA5SP451, RNA5SP492, RNA5SP527,
RNA5SP54, RNA5SP55, RNA5SP60, RNA5SP76, RNA5SP95, RNA5SP96, RNA5SP97, RNASE11, RNASE13, RNASE4, RNASE6, RNASEH1, RNASEH1-DT, RNASEH2A, RNASEH2B, RNASEH2C, RNASEK, RNASEK-C17orf49, RNASEL, RNASET2, RND1, RND2, RNF10, RNF103, RNF103-CHMP3,
RNF11, RNF111, RNF112, RNF113A, RNF114, RNF115, RNF121, RNF122, RNF123, RNF125, RNF126, RNF126P1, RNF13, RNF130, RNF135, RNF138, RNF139, RNF139-DT, RNF14, RNF141, RNF144A, RNF144B, RNF145, RNF146, RNF149,
RNF150, RNF151, RNF152, RNF157, RNF157-AS1, RNF166, RNF167, RNF168, RNF169, RNF170, RNF181, RNF185, RNF187, RNF19A, RNF19B, RNF2, RNF20, RNF207, RNF212, RNF213, RNF213-AS1, RNF214, RNF215, RNF216, RNF216P1,
RNF220, RNF222, RNF227, RNF24, RNF25, RNF26, RNF31, RNF32, RNF32-DT, RNF34, RNF38, RNF39, RNF4, RNF40, RNF41, RNF43, RNF44, RNF5, RNF6, RNF7, RNF8, RNFT1, RNFT1-DT, RNFT2, RNGTT,
RNH1, RNLS, RNMT, RNPC3, RNPC3-DT, RNPEP, RNPEPL1, RNPS1, RNU1-1, RNU1-125P, RNU1-150P, RNU1-19P, RNU1-22P, RNU1-36P, RNU1-38P, RNU1-39P, RNU1-49P, RNU1-74P, RNU11, RNU11-2P, RNU11-3P, RNU12, RNU2-17P, RNU2-2, RNU2-20P,
RNU2-37P, RNU2-48P, RNU2-4P, RNU2-63P, RNU4-1, RNU4-15P, RNU4-2, RNU4-25P, RNU4-26P, RNU4-27P, RNU4-31P, RNU4-38P, RNU4-41P, RNU4-54P, RNU4-67P, RNU4-73P, RNU4-75P, RNU4-78P, RNU4-82P, RNU4-83P, RNU4-89P, RNU4-90P, RNU4-91P, RNU4-9P, RNU4ATAC,
RNU4ATAC11P, RNU4ATAC8P, RNU5A-1, RNU5A-8P, RNU5B-1, RNU5B-4P, RNU5D-1, RNU5E-1, RNU5E-3P, RNU5E-6P, RNU5F-1, RNU5F-2P, RNU6-1, RNU6-1005P, RNU6-1012P, RNU6-107P, RNU6-1090P, RNU6-1095P, RNU6-1105P, RNU6-1120P, RNU6-1127P, RNU6-1131P, RNU6-1144P, RNU6-1147P, RNU6-1149P,
RNU6-115P, RNU6-1167P, RNU6-1177P, RNU6-1187P, RNU6-1204P, RNU6-1205P, RNU6-1208P, RNU6-1211P, RNU6-1216P, RNU6-1220P, RNU6-1227P, RNU6-1232P, RNU6-1240P, RNU6-1256P, RNU6-1258P, RNU6-1262P, RNU6-1274P, RNU6-1276P, RNU6-1285P, RNU6-1326P, RNU6-1336P, RNU6-1337P, RNU6-15P, RNU6-167P, RNU6-196P,
RNU6-2, RNU6-202P, RNU6-204P, RNU6-207P, RNU6-21P, RNU6-223P, RNU6-230P, RNU6-236P, RNU6-251P, RNU6-264P, RNU6-268P, RNU6-284P, RNU6-296P, RNU6-308P, RNU6-314P, RNU6-316P, RNU6-324P, RNU6-331P, RNU6-346P, RNU6-348P, RNU6-360P, RNU6-37P, RNU6-392P, RNU6-402P, RNU6-403P,
RNU6-41P, RNU6-424P, RNU6-430P, RNU6-433P, RNU6-449P, RNU6-450P, RNU6-454P, RNU6-455P, RNU6-462P, RNU6-468P, RNU6-469P, RNU6-479P, RNU6-488P, RNU6-491P, RNU6-509P, RNU6-517P, RNU6-520P, RNU6-522P, RNU6-531P, RNU6-541P, RNU6-557P, RNU6-560P, RNU6-563P, RNU6-57P, RNU6-583P,
RNU6-584P, RNU6-588P, RNU6-590P, RNU6-606P, RNU6-608P, RNU6-612P, RNU6-619P, RNU6-623P, RNU6-628P, RNU6-62P, RNU6-634P, RNU6-653P, RNU6-65P, RNU6-661P, RNU6-665P, RNU6-66P, RNU6-67P, RNU6-686P, RNU6-695P, RNU6-696P, RNU6-7, RNU6-702P, RNU6-718P, RNU6-735P, RNU6-74P,
RNU6-759P, RNU6-762P, RNU6-768P, RNU6-780P, RNU6-792P, RNU6-797P, RNU6-8, RNU6-808P, RNU6-821P, RNU6-82P, RNU6-830P, RNU6-833P, RNU6-838P, RNU6-849P, RNU6-859P, RNU6-874P, RNU6-877P, RNU6-878P, RNU6-883P, RNU6-896P, RNU6-9, RNU6-919P, RNU6-925P, RNU6-929P, RNU6-92P,
RNU6-932P, RNU6-934P, RNU6-951P, RNU6-952P, RNU6-970P, RNU6-97P, RNU6-993P, RNU6ATAC, RNU6ATAC18P, RNU6ATAC32P, RNU7-105P, RNU7-113P, RNU7-120P, RNU7-124P, RNU7-128P, RNU7-149P, RNU7-171P, RNU7-174P, RNU7-181P, RNU7-182P, RNU7-183P, RNU7-27P, RNU7-3P, RNU7-50P, RNU7-55P,
RNU7-60P, RNU7-61P, RNU7-65P, RNU7-67P, RNVU1-1, RNVU1-14, RNVU1-15, RNVU1-19, RNVU1-2, RNVU1-21, RNVU1-22, RNVU1-27, RNVU1-2A, RNVU1-3, RNVU1-31, RNVU1-4, RNVU1-6, RNVU1-7, RNY1, RNY1P10, RNY1P11, RNY1P13, RNY1P6, RNY3, RNY3P10,
RNY4, RNY4P16, RO60, ROBO1, ROBO2, ROBO3, ROCK1, ROCK1P1, ROCK2, ROGDI, ROM1, ROMO1, ROPN1L, ROR1, ROR1-AS1, ROR2, RORA, RORA-AS1, RORB, RP1, RP2, RP9, RP9P, RPA1, RPA2,
RPA3, RPAIN, RPAP1, RPAP2, RPAP3, RPE, RPF1, RPF2, RPGR, RPGRIP1, RPGRIP1L, RPH3A, RPH3AL, RPH3AL-AS1, RPIA, RPL10, RPL10A, RPL10AP4, RPL10AP6, RPL10P12, RPL10P15, RPL11, RPL11P1, RPL12, RPL12P37,
RPL12P39, RPL13, RPL13A, RPL13AP12, RPL13AP2, RPL13AP20, RPL13AP22, RPL13AP26, RPL13AP27, RPL13AP5, RPL13P10, RPL13P14, RPL13P5, RPL13P8, RPL14, RPL14P1, RPL15, RPL15P3, RPL17, RPL17-C18orf32, RPL18, RPL18A, RPL18AP15, RPL18P11, RPL18P12,
RPL18P13, RPL18P8, RPL19, RPL19P2, RPL19P5, RPL19P6, RPL21, RPL21P122, RPL21P17, RPL21P18, RPL21P2, RPL21P48, RPL21P49, RPL21P75, RPL21P78, RPL22, RPL22L1, RPL22P2, RPL23, RPL23A, RPL23AP1, RPL23AP15, RPL23AP22, RPL23AP33, RPL23AP37,
RPL23AP5, RPL23AP61, RPL23AP67, RPL23AP7, RPL23AP74, RPL23AP79, RPL23AP82, RPL23AP97, RPL24, RPL24P4, RPL26, RPL26L1, RPL26L1-AS1, RPL26P13, RPL26P29, RPL26P3, RPL26P35, RPL26P5, RPL27, RPL27A, RPL27AP4, RPL27P10, RPL27P3, RPL27P4, RPL28,
RPL28P5, RPL29, RPL3, RPL30, RPL30P10, RPL30P13, RPL31, RPL31P15, RPL31P17, RPL31P2, RPL31P24, RPL31P29, RPL31P38, RPL31P46, RPL31P51, RPL31P54, RPL32, RPL32P14, RPL32P18, RPL32P23, RPL32P27, RPL32P3, RPL34, RPL34-DT, RPL34P27,
RPL34P29, RPL34P31, RPL34P9, RPL35, RPL35A, RPL35AP14, RPL35AP17, RPL36, RPL36A, RPL36A-HNRNPH2, RPL36AL, RPL36AP1, RPL36AP29, RPL36AP48, RPL37, RPL37A, RPL37A-DT, RPL37AP6, RPL37P5, RPL38, RPL39, RPL39L, RPL4, RPL41, RPL4P5,
RPL4P6, RPL5, RPL5P16, RPL6, RPL7, RPL7A, RPL7AP3, RPL7AP41, RPL7AP42, RPL7AP54, RPL7AP60, RPL7AP61, RPL7AP67, RPL7AP73, RPL7AP74, RPL7AP8, RPL7L1, RPL7P11, RPL7P19, RPL7P24, RPL7P38, RPL7P4, RPL7P50, RPL7P52, RPL8,
RPL8P5, RPL9, RPL9P10, RPL9P17, RPL9P2, RPLP0, RPLP0P11, RPLP0P12, RPLP0P2, RPLP0P5, RPLP0P6, RPLP1, RPLP2, RPLP2P4, RPN1, RPN2, RPP14, RPP21, RPP25, RPP25L, RPP30, RPP38, RPP38-DT, RPP40, RPPH1,
RPRD1A, RPRD1B, RPRD2, RPRM, RPRML, RPS10, RPS10-NUDT3, RPS11, RPS11P5, RPS12, RPS12P20, RPS12P5, RPS12P7, RPS13, RPS14, RPS14P6, RPS15, RPS15A, RPS15AP19, RPS15AP26, RPS15AP29, RPS15AP4, RPS15P2, RPS16, RPS16P1,
RPS16P6, RPS16P7, RPS16P8, RPS17, RPS17P10, RPS17P13, RPS17P16, RPS17P3, RPS17P6, RPS18, RPS19, RPS19BP1, RPS19P1, RPS2, RPS20, RPS20P28, RPS20P29, RPS21, RPS21-DT, RPS23, RPS24, RPS24P4, RPS25, RPS25P7, RPS26,
RPS26P12, RPS26P21, RPS26P9, RPS27, RPS27A, RPS27AP12, RPS27AP6, RPS27AP9, RPS27L, RPS27P28, RPS28, RPS29, RPS2P13, RPS2P20, RPS2P36, RPS2P46, RPS3, RPS3A, RPS3AP21, RPS3AP32, RPS3AP37, RPS3AP38, RPS3AP52, RPS3P2, RPS3P3,
RPS4X, RPS4XP16, RPS4XP19, RPS4Y1, RPS5, RPS5P3, RPS5P8, RPS6, RPS6KA1, RPS6KA2, RPS6KA3, RPS6KA4, RPS6KA5, RPS6KB1, RPS6KB2, RPS6KC1, RPS6KL1, RPS6P17, RPS6P8, RPS7, RPS7P10, RPS7P11, RPS7P12, RPS7P7, RPS8,
RPS8P3, RPS8P8, RPS9, RPS9P3, RPSA, RPSAP21, RPSAP3, RPSAP31, RPSAP52, RPSAP74, RPTOR, RPUSD1, RPUSD2, RPUSD3, RPUSD4, RRAD, RRAGA, RRAGB, RRAGC, RRAGC-DT, RRAGD, RRAS, RRAS2, RRBP1, RREB1,
RRM1, RRM2, RRM2B, RRN3, RRN3P1, RRP1, RRP12, RRP15, RRP1B, RRP36, RRP7A, RRP7BP, RRP8, RRP9, RRS1, RRS1-DT, RSAD1, RSAD2, RSBN1, RSBN1L, RSF1, RSL1D1, RSL24D1, RSPH1, RSPH1-DT,
RSPH14, RSPH3, RSPH4A, RSPH9, RSPO1, RSPO2, RSPO3, RSPRY1, RSRC1, RSRC2, RSRP1, RSU1, RTBDN, RTCA, RTCB, RTEL1, RTEL1-TNFRSF6B, RTF1, RTF2, RTKN, RTKN2, RTL10, RTL3, RTL5, RTL6,
RTL8A, RTL8B, RTL8C, RTL9, RTN1, RTN2, RTN3, RTN4, RTN4IP1, RTN4R, RTN4RL2, RTP4, RTP5, RTRAF, RTTN, RUBCN, RUBCNL, RUFY1, RUFY2, RUFY3, RUMY1, RUNDC1, RUNDC3A, RUNDC3B, RUNX1T1,
RUNX2, RUNX3, RUSC1, RUSC1-AS1, RUSC2, RUSF1, RUSF1-DT, RUVBL1, RUVBL1-AS1, RUVBL2, RWDD1, RWDD2A, RWDD2B, RWDD3, RWDD3-DT, RWDD4, RXFP2, RXRB, RXYLT1, RXYLT1-AS1, RYK, RYR1, RYR2, RYR3, S100A10,
S100A11, S100A14, S100A2, S100A4, S100A5, S100A6, S100A7A, S100A8, S100B, S100PBP, S100Z, S1PR1, S1PR2, S1PR4, S1PR5, SAA1, SAAL1, SAC3D1, SACK1A, SACK1D, SACK1E, SACK1G, SACK1H, SACM1L, SACS,
SAE1, SAFB, SAFB2, SAG, SALL1, SALL2, SALL4, SALL4P4, SAMD10, SAMD11, SAMD12, SAMD13, SAMD14, SAMD15, SAMD3, SAMD4A, SAMD4B, SAMD5, SAMD8, SAMD9, SAMD9L, SAMHD1, SAMM50, SAMSN1, SAMSN1-AS1,
SAMTOR, SANBR, SAP130, SAP18, SAP25, SAP30, SAP30-DT, SAP30BP, SAP30L, SAP30L-AS1, SAPCD2, SAR1A, SAR1B, SARAF, SARDH, SARM1, SARNP, SARS1, SARS2, SART1, SART3, SASH1, SASH3, SASS6, SAT1,
SAT1-DT, SAT2, SATB1, SATB2, SATB2-AS1, SAV1, SAXO1, SAXO2, SAXO3, SAXO4, SAXO5, SAXO6, SAYSD1, SBDS, SBDSP1, SBF1, SBF2, SBF2-AS1, SBK3, SBNO1, SBNO1-AS1, SBNO2, SC5D, SCAANT1, SCAF1,
SCAF11, SCAF4, SCAF8, SCAI, SCAMP1, SCAMP1-AS1, SCAMP2, SCAMP3, SCAMP4, SCAMP5, SCAND1, SCAND3, SCAND3-AS1, SCAP, SCAPER, SCARB1, SCARB2, SCARF1, SCARF2, SCARNA11, SCARNA12, SCARNA13, SCARNA16, SCARNA17, SCARNA18,
SCARNA2, SCARNA5, SCARNA7, SCART1, SCAT1, SCCPDH, SCD, SCD5, SCFD1, SCFD2, SCG2, SCG3, SCG5, SCHIP1, SCIN, SCIRT, SCLT1, SCLY, SCMH1, SCMH1-DT, SCML1, SCML2, SCML4, SCN1A, SCN3A,
SCN3B, SCN4B, SCN5A, SCN7A, SCN8A, SCN9A, SCNN1A, SCNN1B, SCNN1D, SCNN1G, SCO1, SCO2, SCOC, SCP2, SCPEP1, SCPPPQ1, SCRIB, SCRN1, SCRN2, SCRN3, SCRT1, SCRT2, SCTR, SCUBE1, SCUBE2,
SCUBE3, SCYL1, SCYL2, SCYL2P1, SCYL3, SDAD1, SDAD1P1, SDAD1P4, SDC1, SDC2, SDCBP, SDCBP2, SDCBP2-AS1, SDCCAG8, SDE2, SDF2, SDF2L1, SDF4, SDHA, SDHAF1, SDHAF2, SDHAF3, SDHAF4, SDHAP1, SDHAP2,
SDHAP3, SDHAP4, SDHB, SDHC, SDHD, SDK1, SDK1-AS1, SDK2, SDR16C5, SDR39U1, SDR42E1, SDSL, SEC11A, SEC11C, SEC13, SEC14L1, SEC14L2, SEC14L3, SEC14L5, SEC16A, SEC1P, SEC22A, SEC22B, SEC22C, SEC23A,
SEC23B, SEC23IP, SEC24A, SEC24AP1, SEC24B, SEC24B-AS1, SEC24C, SEC24D, SEC31A, SEC31B, SEC61A1, SEC61A2, SEC61B, SEC61G, SEC61G-DT, SEC62, SEC63, SEC63P1, SECISBP2, SECISBP2L, SECTM1, SEH1L, SEL1L, SEL1L2, SEL1L3,
SELENBP1, SELENOF, SELENOH, SELENOI, SELENOK, SELENOM, SELENOO, SELENOOLP, SELENOP, SELENOS, SELENOT, SELENOTP2, SELENOV, SELENOW, SELL, SELPLG, SEM1, SEMA3B, SEMA3C, SEMA3D, SEMA3E, SEMA3F-AS1, SEMA3G, SEMA4A, SEMA4B,
SEMA4C, SEMA4D, SEMA4F, SEMA4G, SEMA5B, SEMA6A, SEMA6C, SEMA7A, SEMG1, SENP1, SENP2, SENP3, SENP5, SENP6, SENP7, SENP8, SEPHS1, SEPSECS, SEPTIN1, SEPTIN10, SEPTIN11, SEPTIN2, SEPTIN3, SEPTIN4, SEPTIN4-AS1,
SEPTIN5, SEPTIN6, SEPTIN7, SEPTIN7-DT, SEPTIN7P1, SEPTIN7P13, SEPTIN7P2, SEPTIN7P9, SEPTIN8, SEPTIN9, SERAC1, SERBP1, SERF2, SERGEF, SERHL2, SERINC1, SERINC2, SERINC3, SERINC4, SERINC5, SERP1, SERP2, SERPINA10, SERPINA12, SERPINA5,
SERPINB1, SERPINB6, SERPINB8, SERPINB9, SERPINE1, SERPINE2, SERPINE3, SERPINF1, SERPING1, SERPINH1, SERPINI1, SERTAD1, SERTAD2, SERTAD3, SERTAD3-AS1, SERTAD4, SESN1, SESN2, SESN3, SESTD1, SET, SETBP1, SETBP1-DT, SETD1A, SETD1B,
SETD2, SETD3, SETD4, SETD5, SETD6, SETD9, SETDB1, SETDB2, SETMAR, SETP11, SETX, SEZ6, SEZ6L, SEZ6L2, SF1, SF3A1, SF3A2, SF3A3, SF3B1, SF3B2, SF3B3, SF3B4, SF3B5, SF3B6, SFI1,
SFMBT1, SFMBT2, SFPQ, SFR1, SFRP1, SFRP2, SFRP4, SFSWAP, SFT2D1, SFT2D2, SFT2D3, SFTA2, SFTPA1, SFTPC, SFXN1, SFXN2, SFXN3, SFXN4, SFXN5, SGCA, SGCB, SGCE, SGF29, SGIP1, SGK1,
SGK3, SGMS1, SGMS2, SGO1, SGO2, SGPL1, SGPP1, SGSH, SGSM1, SGSM2, SGSM3, SGTA, SGTB, SH2B1, SH2B2, SH2B3, SH2D1A, SH2D2A, SH2D3A, SH2D3C, SH2D4A, SH2D5, SH2D6, SH2D7, SH3BGR,
SH3BGRL, SH3BGRL3, SH3BP1, SH3BP2, SH3BP4, SH3BP5, SH3BP5-AS1, SH3BP5L, SH3GL1, SH3GL3, SH3GLB1, SH3GLB2, SH3KBP1, SH3PXD2A, SH3PXD2A-AS1, SH3PXD2B, SH3RF1, SH3RF2, SH3RF3, SH3TC1, SH3TC2, SH3YL1, SHANK1, SHANK2, SHANK2-AS1,
SHARPIN, SHB, SHBG, SHC1, SHC2, SHC4, SHCBP1, SHD, SHE, SHF, SHFL, SHH, SHISA2, SHISA4, SHISA5, SHISA9, SHISAL2A, SHKBP1, SHLD1, SHLD2, SHLD3, SHMT1, SHMT2, SHOC1, SHOC2,
SHOX2, SHPK, SHPRH, SHQ1, SHROOM1, SHROOM3, SHROOM4, SHTN1, SI, SIAE, SIAH1, SIAH2, SIDT1, SIDT2, SIGIRR, SIGLEC12, SIGLEC15, SIGLEC17P, SIGLEC6, SIGMAR1, SIK2, SIK3, SIKE1, SIL1, SIM1,
SIM2, SIN3A, SIN3B, SINHCAF, SIPA1, SIPA1L1, SIPA1L3, SIRAL1, SIRAL2, SIRPA, SIRPB1, SIRPB3P, SIRPD, SIRPG, SIRT1, SIRT2, SIRT3, SIRT4, SIRT5, SIRT6, SIRT7, SIT1, SIVA1, SIX1, SIX3,
SIX3-AS1, SIX4, SIX5, SKA1, SKA2, SKA3, SKAP1, SKAP2, SKI, SKIC2, SKIC3, SKIC8, SKIDA1, SKIL, SKOR1, SKOR1-AS1, SKP1, SKP2, SLA, SLA2, SLAIN1, SLAIN2, SLAMF1, SLAMF6, SLAMF7,
SLAMF8, SLBP, SLC10A3, SLC10A7, SLC11A1, SLC11A2, SLC12A1, SLC12A2, SLC12A2-DT, SLC12A4, SLC12A5, SLC12A5-AS1, SLC12A6, SLC12A7, SLC12A8, SLC12A9, SLC12A9-AS1, SLC13A4, SLC13A5, SLC14A1, SLC15A3, SLC15A4, SLC16A1, SLC16A10, SLC16A11,
SLC16A12, SLC16A13, SLC16A14, SLC16A2, SLC16A3, SLC16A5, SLC16A6, SLC16A7, SLC16A8, SLC16A9, SLC17A3, SLC17A5, SLC17A6, SLC17A7, SLC17A9, SLC18B1, SLC19A1, SLC19A2, SLC19A4P, SLC1A2, SLC1A4, SLC1A5, SLC1A6, SLC20A1, SLC20A2,
SLC22A10, SLC22A11, SLC22A15, SLC22A17, SLC22A2, SLC22A20P, SLC22A23, SLC22A4, SLC22A5, SLC22A7, SLC23A1, SLC24A1, SLC24A3, SLC24A3-AS1, SLC24A4, SLC25A1, SLC25A10, SLC25A11, SLC25A12, SLC25A13, SLC25A14, SLC25A15, SLC25A16, SLC25A17, SLC25A19,
SLC25A20, SLC25A22, SLC25A23, SLC25A24, SLC25A25, SLC25A26, SLC25A27, SLC25A28, SLC25A29, SLC25A3, SLC25A30, SLC25A32, SLC25A33, SLC25A34, SLC25A35, SLC25A36, SLC25A37, SLC25A38, SLC25A39, SLC25A4, SLC25A40, SLC25A42, SLC25A44, SLC25A45, SLC25A46,
SLC25A47, SLC25A48, SLC25A5, SLC25A5-AS1, SLC25A51, SLC25A53, SLC25A5P5, SLC25A6, SLC26A10P, SLC26A11, SLC26A2, SLC26A3, SLC26A4, SLC26A5, SLC26A6, SLC27A1, SLC27A2, SLC27A3, SLC27A4, SLC27A5, SLC28A2-AS1, SLC29A1, SLC29A2, SLC29A3, SLC2A1,
SLC2A1-DT, SLC2A11, SLC2A13, SLC2A3, SLC2A4, SLC2A4RG, SLC2A5, SLC2A6, SLC2A8, SLC2A9, SLC2A9-AS1, SLC30A1, SLC30A2, SLC30A3, SLC30A4, SLC30A5, SLC30A6, SLC30A6-DT, SLC30A7, SLC30A9, SLC31A1, SLC31A2, SLC33A1, SLC33A2, SLC34A1,
SLC34A3, SLC35A1, SLC35A2, SLC35A3, SLC35A4, SLC35A5, SLC35B1, SLC35B2, SLC35B3, SLC35B4, SLC35C1, SLC35D1, SLC35D2, SLC35D3, SLC35D4, SLC35E1, SLC35E2B, SLC35E3, SLC35E4, SLC35F1, SLC35F2, SLC35F3, SLC35F5, SLC35F6, SLC35G1,
SLC35G2, SLC35H1, SLC36A1, SLC36A3, SLC36A4, SLC37A1, SLC37A2, SLC37A3, SLC37A4, SLC38A1, SLC38A10, SLC38A11, SLC38A12, SLC38A2, SLC38A2-AS1, SLC38A3, SLC38A4-AS1, SLC38A5, SLC38A6, SLC38A7, SLC38A9, SLC39A1, SLC39A10, SLC39A11, SLC39A13,
SLC39A13-AS1, SLC39A14, SLC39A3, SLC39A6, SLC39A7, SLC39A8, SLC39A9, SLC3A2, SLC40A1, SLC41A1, SLC41A2, SLC41A3, SLC41A3-AS1, SLC43A1, SLC43A2, SLC43A3, SLC44A1, SLC44A2, SLC44A3, SLC44A3-AS1, SLC45A1, SLC45A3, SLC45A4, SLC45A4-AS1, SLC46A1,
SLC46A2, SLC46A3, SLC47A1, SLC47A1P1, SLC47A2, SLC48A1, SLC49A3, SLC49A4, SLC4A1, SLC4A10, SLC4A11, SLC4A1AP, SLC4A2, SLC4A4, SLC4A5, SLC4A7, SLC4A8, SLC4A8-AS1, SLC50A1, SLC52A2, SLC52A3, SLC5A2, SLC5A3, SLC5A4-AS1, SLC5A5,
SLC5A6, SLC5A9, SLC60A1, SLC60A2, SLC60A2-DT, SLC61A1, SLC66A1, SLC66A1LP, SLC66A2, SLC66A2P2, SLC66A3, SLC67A1, SLC67A1-AS, SLC67A2, SLC68A1, SLC68A2P, SLC6A12, SLC6A13, SLC6A15, SLC6A16, SLC6A17, SLC6A2, SLC6A20, SLC6A4, SLC6A5,
SLC6A6, SLC6A9, SLC71A1, SLC71A2, SLC71A3P, SLC75A1, SLC7A1, SLC7A5, SLC7A5P1, SLC7A6, SLC7A6OS, SLC7A7, SLC7A9, SLC8A2, SLC8A3, SLC8B1, SLC9A1, SLC9A3-OT1, SLC9A4, SLC9A5, SLC9A6, SLC9A7, SLC9A8, SLC9A9, SLC9B1,
SLC9B2, SLC9C1, SLC9C2, SLC9D1, SLCO2A1, SLCO2B1, SLCO3A1, SLCO4A1, SLCO4C1, SLCO5A1, SLCO5A1-AS1, SLF1, SLF2, SLFN11, SLFN12, SLFN12L, SLFN13, SLFN5, SLFNL1, SLIRP, SLIRP-OT1, SLIT1, SLIT2, SLIT2-IT1, SLIT3,
SLITRK5, SLITRK6, SLK, SLMAP, SLTM, SLU7, SLX4, SLX4IP, SLX9, SMAD1, SMAD1-AS1, SMAD2, SMAD3, SMAD3-AS1, SMAD4, SMAD5, SMAD6, SMAD7, SMAGP, SMAP1, SMAP2, SMARCA1, SMARCA2, SMARCA4, SMARCA5,
SMARCAD1, SMARCAD1-DT, SMARCAL1, SMARCB1, SMARCC1, SMARCC2, SMARCD1, SMARCD2, SMARCD3, SMARCE1, SMARCE1P5, SMC1A, SMC1B, SMC2, SMC3, SMC4, SMC5, SMC6, SMCHD1, SMCO4, SMCR8, SMDT1, SMG1, SMG1P1, SMG1P3,
SMG1P5, SMG5, SMG6, SMG7, SMG7-AS1, SMG8, SMG9, SMIM1, SMIM10L1, SMIM10L2A, SMIM12, SMIM13, SMIM14, SMIM14-DT, SMIM15, SMIM19, SMIM2-AS1, SMIM20, SMIM26, SMIM29, SMIM29-AS1, SMIM30, SMIM32, SMIM33, SMIM35,
SMIM43, SMIM45, SMIM5, SMIM7, SMKR1, SMNDC1, SMNP, SMOC1, SMOC2, SMOX, SMPD1, SMPD2, SMPD3, SMPD4, SMPD4BP, SMPD4P1, SMR3A, SMS, SMTN, SMTNL2, SMU1, SMUG1, SMURF1, SMURF2, SMYD2,
SMYD3, SMYD4, SMYD5, SNAI1, SNAI2, SNAI3, SNAI3-AS1, SNAP23, SNAP25, SNAP25-AS1, SNAP29, SNAP47, SNAPC1, SNAPC2, SNAPC3, SNAPC4, SNAPC5, SNAPIN, SNCA, SNCAIP, SNCB, SND1, SNED1, SNF8, SNHG1,
SNHG10, SNHG11, SNHG12, SNHG15, SNHG16, SNHG17, SNHG19, SNHG20, SNHG21, SNHG25, SNHG26, SNHG28, SNHG29, SNHG3, SNHG31, SNHG32, SNHG33, SNHG4, SNHG5, SNHG7, SNHG8, SNIP1, SNN, SNORA13, SNORA14A,
SNORA14B, SNORA16A, SNORA17A, SNORA18, SNORA19, SNORA20, SNORA21, SNORA22, SNORA24, SNORA24B, SNORA26, SNORA29, SNORA33, SNORA36C, SNORA37, SNORA38, SNORA3A, SNORA44, SNORA48, SNORA50C, SNORA52, SNORA57, SNORA60, SNORA63, SNORA63B,
SNORA64, SNORA66, SNORA70G, SNORA71A, SNORA71D, SNORA72, SNORA73, SNORA73A, SNORA74D, SNORA75B, SNORA78, SNORA7A, SNORA80B, SNORA9, SNORC, SNORD10, SNORD101, SNORD104, SNORD105, SNORD11, SNORD110, SNORD113-3, SNORD115-10, SNORD115-14, SNORD115-15,
SNORD115-17, SNORD115-33, SNORD116-17, SNORD116-6, SNORD116-8, SNORD117, SNORD118, SNORD11B, SNORD12, SNORD127, SNORD12B, SNORD12C, SNORD13, SNORD13D, SNORD14B, SNORD14C, SNORD14D, SNORD14E, SNORD15A, SNORD15B, SNORD17, SNORD1C, SNORD2, SNORD20, SNORD23,
SNORD24, SNORD25, SNORD26, SNORD27, SNORD28B, SNORD33, SNORD34, SNORD35A, SNORD35B, SNORD36B, SNORD36C, SNORD37, SNORD38A, SNORD38B, SNORD3J, SNORD42B, SNORD43, SNORD45B, SNORD45C, SNORD46, SNORD48, SNORD49A, SNORD4A, SNORD50B, SNORD54,
SNORD55, SNORD56, SNORD58A, SNORD58B, SNORD59A, SNORD60, SNORD63, SNORD66, SNORD67, SNORD70B, SNORD72, SNORD82, SNORD83A, SNORD83B, SNORD84, SNORD86, SNORD9, SNORD90, SNORD95, SNORD96A, SNORD97, SNPH, SNRK, SNRNP200, SNRNP25,
SNRNP27, SNRNP35, SNRNP40, SNRNP48, SNRNP70, SNRPA, SNRPA1, SNRPA1-DT, SNRPB, SNRPB2, SNRPC, SNRPD1, SNRPD2, SNRPD3, SNRPE, SNRPEP8, SNRPF, SNRPF-DT, SNRPG, SNTA1, SNTB1, SNTB2, SNTG1, SNTG2, SNU13,
SNUPN, SNW1, SNX1, SNX10, SNX10-AS1, SNX11, SNX12, SNX13, SNX14, SNX15, SNX16, SNX17, SNX18, SNX19, SNX2, SNX20, SNX21, SNX22, SNX24, SNX25, SNX25P1, SNX27, SNX29, SNX3, SNX30,
SNX30-DT, SNX31, SNX32, SNX33, SNX4, SNX5, SNX6, SNX7, SNX8, SNX9, SNX9-AS1, SOAT1, SOAT2, SOBP, SOCS1, SOCS2, SOCS2-AS1, SOCS3, SOCS3-DT, SOCS4, SOCS5, SOCS5P3, SOCS7, SOD1, SOD2,
SON, SORBS1, SORBS2-AS1, SORBS3, SORCS3, SORD, SORL1, SORL1-AS1, SORT1, SOS1, SOS2, SOSTDC1, SOWAHA, SOWAHB, SOWAHC, SOWAHD, SOX1, SOX12, SOX13, SOX14, SOX2-OT, SOX21, SOX21-AS1, SOX30, SOX5,
SOX6, SOX7, SOX8, SOX9, SOX9-AS1, SP1, SP100, SP110, SP140, SP140L, SP2, SP3, SP4, SP5, SP6, SP7, SP9, SPA17, SPACA5, SPACA6, SPACA6-AS1, SPACA9, SPACDR, SPAG1, SPAG16,
SPAG17, SPAG4, SPAG5, SPAG6, SPAG7, SPAG8, SPAG9, SPART, SPART-AS1, SPAST, SPATA1, SPATA13, SPATA13-AS1, SPATA17, SPATA18, SPATA2, SPATA20, SPATA22, SPATA24, SPATA2L, SPATA32, SPATA33, SPATA4, SPATA41, SPATA6,
SPATA6L, SPATA7, SPATA8-AS1, SPATC1, SPATC1L, SPATS2, SPC24, SPC25, SPCS1, SPCS2, SPCS3, SPCS3-AS1, SPDL1, SPDYA, SPDYE4, SPECC1, SPECC1-DT, SPECC1L, SPECC1L-ADORA2A, SPECC1P2, SPEF2, SPEG, SPEN, SPEN-AS1, SPESP1,
SPG11, SPG21, SPHK1, SPHK2, SPIB, SPICE1, SPIDR, SPIN1, SPIN2B, SPIN2P1, SPIN3, SPIN4, SPINDOC, SPINK2, SPINT1, SPINT1-AS1, SPINT2, SPIRE1, SPIRE2, SPMAP2L, SPMIP1, SPMIP2, SPMIP4, SPMIP8, SPN
